microRNA set: Neurofibromatosis type 2
Species: Homo sapiens
Database: miEAA, HMDD precursor

microRNAs (4):
- hsa-mir-7-2
- hsa-mir-7-3
- hsa-mir-296
- hsa-mir-7-1
